Organism: Mus musculus
Source: Gene Ontology annotations
Aspect: biological process
Evidence codes: IEA electronic annotation; IEP expression pattern; IGI genetic interaction; IMP mutant phenotype; ISO sequence orthology

Genes annotated directly (18):
- Adrm1 (adhesion regulating molecule 1 26S proteasome ubiquitin receptor): involved in, IMP PMID:21048919
- Akap9 (A kinase anchor protein 9): acts upstream of or within, IMP (occurs in Sertoli cell; occurs in seminiferous tubule) PMID:23608191
- Atrx (ATRX, chromatin remodeler): acts upstream of or within, IMP PMID:21427128
- Cst3 (cystatin C): involved in, IEA
- Dmrt1 (doublesex and mab-3 related transcription factor 1): acts upstream of or within, IMP (occurs in testis; results in development of Sertoli cell) PMID:21775990
- Fer (FER tyrosine kinase): involved in, IEA
- Fndc3a (fibronectin type III domain containing 3A): acts upstream of or within, IMP (occurs in seminiferous tubule) PMID:1759682; IMP (occurs in seminiferous tubule) PMID:2164218
- Fshr (follicle stimulating hormone receptor): acts upstream of or within, IMP (occurs in seminiferous tubule; results in development of Sertoli cell) PMID:14998910
- Gata1 (GATA binding protein 1): involved in, IEA
- Hsd17b4 (hydroxysteroid (17-beta) dehydrogenase 4): acts upstream of or within, IMP (occurs in seminiferous tubule; results in development of Sertoli cell) PMID:16484321
- Map7 (microtubule-associated protein 7): acts upstream of or within, IMP (results in development of Sertoli cell) PMID:10837026
- Nr5a2 (nuclear receptor subfamily 5, group A, member 2): involved in, IMP PMID:35192609
- Ntrk1 (neurotrophic tyrosine kinase, receptor, type 1): involved in, ISO; IEA
- Nup210l (nucleoporin 210-like): acts upstream of or within, IMP PMID:20034429
- Sox3 (SRY (sex determining region Y)-box 3): involved in, IEP PMID:11875113
- Sox8 (SRY (sex determining region Y)-box 8): acts upstream of or within, IGI with Sox9 PMID:19124014 | involved in, IEP PMID:11875113
- Sox9 (SRY (sex determining region Y)-box 9): acts upstream of or within, IGI with Sox8 PMID:19124014 | involved in, IEA
- Wt1 (WT1 transcription factor): acts upstream of or within, IMP PMID:16418481

Further genes annotated to more specific terms (7):
- Arid4a (AT-rich interaction domain 4A)
- Arid4b (AT-rich interaction domain 4B)
- Axdnd1 (axonemal dynein light chain domain containing 1)
- Flna (filamin, alpha)
- Icam1 (intercellular adhesion molecule 1)
- Rab13 (RAB13, member RAS oncogene family)
- Sgms1 (sphingomyelin synthase 1)

GO term: Sertoli cell development
The process whose specific outcome is the progression of a Sertoli cell over time, from its formation to the mature structure. Cell development does not include the steps involved in committing a cell to a Sertoli cell fate.
Identifier: GO:0060009
Parent terms: is a epithelial cell development; is a developmental process involved in reproduction; part of Sertoli cell differentiation
Child terms with annotated genes: establishment of Sertoli cell barrier (7)
